D-sorbitol catabolic process
Candida albicans SC5314, Gene Ontology annotations

The chemical reactions and pathways resulting in the breakdown of sorbitol (D-glucitol), one of the ten stereoisomeric hexitols. It can be derived from glucose by reduction of the aldehyde group.

Identifier: GO:0006062
Synonyms: sorbitol breakdown; sorbitol catabolism; sorbitol degradation
Parent terms: is a D-sorbitol metabolic process; is a hexitol catabolic process
Aspect: biological process
Evidence codes: IBA biological aspect of ancestor

Genes annotated directly (1):
- XYL2 (L-iditol 2-dehydrogenase): involved in, IBA
